Organism: Xenopus tropicalis
Source: Gene Ontology annotations
Aspect: biological process
Evidence codes: IBA biological aspect of ancestor; IEA electronic annotation

Genes annotated directly (4):
- cops2 (COP9 signalosome subunit 2): involved in, IBA
- cops8 (COP9 signalosome subunit 8): acts upstream of or within, IEA
- senp8 (SUMO peptidase family member, NEDD8 specific): involved in, IBA
- cops6 (COP9 signalosome subunit 6): acts upstream of or within, IEA

GO term: protein deneddylation
The removal of a ubiquitin-like protein of the NEDD8 type from a protein.
Identifier: GO:0000338
Parent terms: is a protein modification by small protein removal
